Disease: cone dystrophy
Species: Mus musculus
Database: Rat Genome Database disease ontology annotations
Description: A retinal disease that is characterized by the loss of cone cells, the photoreceptors responsible for both central and color vision.
Identifier: DOID:0050795
Synonyms: retinal cone dystrophy
Parent terms: is a retinal disease
Child terms with annotated genes: cone dystrophy with supernormal rod responses (1); retinal cone dystrophy 4 (1); achromatopsia 6 (1); Cone Dystrophy 4 (1)
Evidence codes: IAGP association of genotype and phenotype; ISO sequence orthology

Genes annotated directly (9):
- Abca4 (ATP-binding cassette, sub-family A member 4): ISO from ClinVar PMID:10958761
- Abhd12 (abhydrolase domain containing 12): ISO from ClinVar
- Cacna2d4 (calcium channel, voltage-dependent, alpha 2/delta subunit 4): ISO from ClinVar
- Cnga3 (cyclic nucleotide gated channel alpha 3): ISO from ClinVar PMID:18521937
- Pde6c (phosphodiesterase 6C, cGMP specific, cone, alpha prime): ISO from ClinVar PMID:25741868
- Rab28 (RAB28, member RAS oncogene family): ISO from ClinVar PMID:25741868
- Rpgr (retinitis pigmentosa GTPase regulator): ISO from ClinVar PMID:11875055
- Wdr19 (WD repeat domain 19): ISO from ClinVar PMID:22019273
- Yap1 (yes-associated protein 1): IAGP from MouseDO

Further genes annotated to more specific terms (2):
Kcnv2, Pde6h
